microRNA set: SLC2A10
Species: Homo sapiens
Database: miEAA, NPInter mature

microRNAs (10):
- hsa-miR-1207-3p
- hsa-miR-3135a
- hsa-miR-3198
- hsa-miR-338-3p
- hsa-miR-346
- hsa-miR-4267
- hsa-miR-4309
- hsa-miR-449b-3p
- hsa-miR-539-5p
- hsa-miR-634
